Organism: Caenorhabditis elegans
Source: WormEnrichr library GO Biological Process AutoRIF
Set type: genes linked to the term through PubMed papers that mention both

Genes (38):
aak-2 acer-1 acs-7 atfs-1 atp-2 cblc-1 ced-4 clk-1 cra-1 CYTB daf-12 daf-16 daf-2 dhrs-4 gas-1 gst-1 gst-10 hsp-16.2 isp-1 K07C5.2 mev-1 mmaa-1 mmab-1 mmcm-1 mtrr-1
nduf-7 nuo-1 nuo-6 oxi-1 pha-4 pyr-1 sdhb-1 serr-1 sir-2.1 skn-1 sod-3 tir-1 xnd-1

Gene set: coenzyme biosynthetic process (GO:0009108)
